# PMC7822933-42003 2020 1620 MOESM5 ESM.xlsx-Down-Gene

Organism: Homo sapiens
Source: Enrichr library Rummagene signatures
Set type: gene sets mined from supplementary tables of open-access papers
Resource: https://rummagene.com/

Labelled down (113):
CEMIP PTGS1 TOP1MT P2RY13 TEAD4 APOC1 DRAXIN BOC RARRES1 SLC8A3 SIGLEC16 TBX21 DOCK3 KIAA0513 STEAP3 SEZ6L2 IGFBP3 CRIM1 TBXAS1 PDZD7 GLT1D1 MYH11 NKG7 SIGLEC11 DHRS13
DMWD MANEAL GGT5 HPCAL1 HAAO PDPN BACE1 SLAMF1 CLU RGS3 SNX18 NAB2 LHPP LTBP2 COL8A2 MRC2 PMEPA1 CHPF SYT11 NDP GPI PIGX LRP6 G0S2 PRKAR2B
GFOD1 SDK1 RAI14 MAN1C1 ARL10 RNASET2 MT2A MT1X STAB1 RGS16 RSAD1 CCDC57 IRF2BPL SLC39A14 TREM2 SIGLEC10 ITGA6 CAMK2A MAP1LC3A ADAMTS4 PLXND1 MICAL2 SAMD1 NNMT JAG1
BCAR1 CEBPA NLRP3 SERPINE1 ARRDC4 HLX HIVEP3 DSC2 CHRNA6 TIFA GNA11 ABHD17C PIK3IP1 ZDHHC19 YBX3 NPHP4 RGCC HAS2 GUCY1B1 SLC2A1 VASH1 SPATC1 TFRC PIM1 LIPG
KCNC3 MARCHF3 PFKFB3 IGF1R SLC25A29 CA12 YPEL3 NDRG1 EGR2 BCL2L11 AOAH LAMB3 SLPI

Study: PMC7822933
